GO term: negative regulation of heterotypic cell-cell adhesion
Species: Rattus norvegicus
Database: Gene Ontology annotations
Description: Any process that stops, prevents, or reduces the frequency, rate, or extent of heterotypic cell-cell adhesion.
Identifier: GO:0034115
Parent terms: is a negative regulation of cell-cell adhesion; is a regulation of heterotypic cell-cell adhesion; is a regulation of cell-cell adhesion involved in gastrulation
Regulates: negatively regulates heterotypic cell-cell adhesion
Aspect: biological process
Evidence codes: IBA biological aspect of ancestor; IEA electronic annotation; IMP mutant phenotype; ISO sequence orthology

Genes annotated directly (4):
- Il10 (interleukin 10): involved in, IEA; ISO
- Klf4 (KLF transcription factor 4): involved in, IEA; ISO
- Map2k5 (mitogen activated protein kinase kinase 5): involved in, IMP PMID:20551324
- Myadm (myeloid-associated differentiation marker): involved in, IBA; ISO

Genes annotated directly: involved in, ISO (6):
- Apoa1 (apolipoprotein A1)
- Mir221 (microRNA 221)
- Wnk1 (WNK lysine deficient protein kinase 1)
- Adipoq (adiponectin, C1Q and collagen domain containing)
- Il1rn (interleukin 1 receptor antagonist)
- Mapk7 (mitogen-activated protein kinase 7)
